Organism: Homo sapiens
Source: Enrichr library Jensen DISEASES
Set type: genes associated with a disease
Resource: http://diseases.jensenlab.org/

Genes (17):
BMP4, CD96, DLX5, FGF4, FGF8, FGF9, FLNB, GLI3, HOXA2, KIF7, MSX1, NOG, PTCH1, PTER, SHH, WDR35, WNT7A

Gene list: Synostosis
